# WAY-627013

Organism: Homo sapiens
Source: Probes & Drugs

Targets (9):
- ALDH1A1 (aldehyde dehydrogenase 1 family member A1): biochemical pActivity 4.6
- FBXO3 (F-box protein 3): biochemical pActivity 4.75
- GAA (alpha glucosidase): biochemical pActivity 4.3
- HPGD (15-hydroxyprostaglandin dehydrogenase): biochemical pActivity 4.9
- KMT2A (lysine methyltransferase 2A): biochemical pActivity 4.0
- L3MBTL1 (L3MBTL histone methyl-lysine binding protein 1): biochemical pActivity 6.15
- LMNA (lamin A/C): biochemical pActivity 4.75
- PTPN11 (protein tyrosine phosphatase non-receptor type 11): biochemical pActivity 4.95
- TGR: biochemical pActivity 4.3
